zymogen granule membrane
Homo sapiens, miEAA, miRPathDB GO Cellular component mature

microRNAs (2):
- hsa-miR-155-5p
- hsa-miR-30a-5p
